# congenital fibrosis of the extraocular muscles 5

Organism: Xenopus laevis
Source: Alliance of Genome Resources disease annotations
Evidence codes: IEA electronic annotation

A congenital fibrosis of the extraocular muscles that has material basis in homozygous or compound heterozygous mutation in the COL25A1 gene on chromosome 4q25.

Associated genes (2):
- col25a1.2.L (collagen, type XXV, alpha 1, gene 2 L homeolog): implicated via orthology, IEA based on COL25A1 (Hsa)
- col25a1.2.S (collagen, type XXV, alpha 1, gene 2 S homeolog): implicated via orthology, IEA based on COL25A1 (Hsa)

Identifier: DOID:0081020
Synonyms: CFEOM5; COL25A1-RELATED CONDITION; congenital fibrosis of extraocular muscles 5
Parent terms: is a autosomal recessive disease; is a congenital fibrosis of the extraocular muscles; is a Hereditary Eye Diseases
